GO term: choline monooxygenase activity
Species: Aspergillus nidulans FGSC A4
Database: Gene Ontology annotations
Description: Catalysis of the reaction: choline + 2 reduced ferredoxin + O2 + 2 H+ = betaine aldehyde hydrate + 2 oxidized ferredoxin + H2O.
Identifier: GO:0019133
Parent terms: is a oxidoreductase activity, acting on paired donors, with incorporation or reduction of molecular oxygen, reduced iron-sulfur protein as one donor, and incorporation of one atom of oxygen
Aspect: molecular function
Evidence codes: IEA electronic annotation

Genes annotated directly (2):
- ANIA_10842 (RHO alpha subunit C-terminal catalytic domain-containing protein): enables, IEA
- ANIA_08656 (aromatic ring-hydroxylating oxygenase subunit alpha): enables, IEA
